Organism: Homo sapiens
Source: Gene Ontology annotations
Aspect: biological process
Evidence codes: IDA direct assay; IEA electronic annotation; IEP expression pattern; IMP mutant phenotype

Genes annotated directly (3):
- NOS1AP (nitric oxide synthase 1 adaptor protein): involved in, IDA (occurs in glutamatergic synapse; occurs in hippocampal formation) PMID:26869880; IEP (occurs in glutamatergic synapse; occurs in hippocampal formation) PMID:26869880; IMP (occurs in glutamatergic synapse; occurs in hippocampal formation) PMID:26869880
- RAC3 (Rac family small GTPase 3): involved in, IDA (occurs in glutamatergic synapse; occurs in hippocampal formation) PMID:21297961; IMP (occurs in glutamatergic synapse; occurs in hippocampal formation) PMID:21297961
- SRCIN1 (SRC kinase signaling inhibitor 1): involved in, IDA (occurs in glutamatergic synapse; occurs in hippocampal formation) PMID:25771685; IMP (occurs in glutamatergic synapse; occurs in hippocampal formation) PMID:25771685

Genes annotated directly: involved in, IEA (16):
WASF2, ACTL8, EZR, POTEI, POTEF, MYH10, ACTG1, ACTN2, ACTBL2, ACTB, DBNL, SH3GL2, POTEE, POTEKP, FARP1, POTEJ

GO term: postsynaptic actin cytoskeleton organization
A process that is carried out at the cellular level which results in the assembly, arrangement of constituent parts, or disassembly of cytoskeletal structures comprising actin filaments and their associated proteins in the postsynaptic actin cytoskeleton.
Identifier: GO:0098974
Parent terms: is a actin cytoskeleton organization; is a postsynaptic cytoskeleton organization
